Set: Scheuermann's disease
Species: Homo sapiens
Database: Enrichr library Jensen DISEASES
Set type: genes associated with a disease
Resource: http://diseases.jensenlab.org/

Genes (9):
- COL2A1 (collagen type II alpha 1 chain)
- COL9A3 (collagen type IX alpha 3 chain)
- CUL4B (cullin 4B)
- FAM3D (FAM3 metabolism regulating signaling molecule D)
- NAA60 (N-alpha-acetyltransferase 60, NatF catalytic subunit)
- PTP4A2 (protein tyrosine phosphatase 4A2)
- SMR3A (submaxillary gland androgen regulated protein 3A)
- STRADA (STE20 related adaptor alpha)
- WNT10A (Wnt family member 10A)
